Organism: Mus musculus (genes given as human orthologs)
Source: Harmonizome dataset MPO Gene-Phenotype Associations
Set type: phenotype
Association: gene-phenotype associations from phenotyping studies of knockout mice
Measurement: association by various assays depending on phenotype

Genes (33):
- ABCA1 (ATP binding cassette subfamily A member 1)
- ABCA4 (ATP binding cassette subfamily A member 4)
- ABCB4 (ATP binding cassette subfamily B member 4)
- ADH7 (alcohol dehydrogenase 7 (class IV), mu or sigma polypeptide)
- BCO1 (beta-carotene oxygenase 1)
- CLDN16 (claudin 16)
- CYP24A1 (cytochrome P450 family 24 subfamily A member 1)
- CYP27A1 (cytochrome P450 family 27 subfamily A member 1)
- CYP7A1 (cytochrome P450 family 7 subfamily A member 1)
- DGAT1 (diacylglycerol O-acyltransferase 1)
- FGF23 (fibroblast growth factor 23)
- GALNT3 (polypeptide N-acetylgalactosaminyltransferase 3)
- GC (GC vitamin D binding protein)
- KL (klotho)
- LRAT (lecithin retinol acyltransferase)
- PHEX (phosphate regulating endopeptidase X-linked)
- PITPNA (phosphatidylinositol transfer protein alpha)
- PLTP (phospholipid transfer protein)
- RBP1 (retinol binding protein 1)
- RBP2 (retinol binding protein 2)
- RBP4 (retinol binding protein 4)
- RBP7 (retinol binding protein 7)
- RDH16 (retinol dehydrogenase 16)
- RHO (rhodopsin)
- SIK3 (SIK family kinase 3)
- SLC34A1 (solute carrier family 34 member 1)
- SLC34A2 (solute carrier family 34 member 2)
- SLC34A3 (solute carrier family 34 member 3)
- STRA6 (signaling receptor and transporter of retinol STRA6)
- TRPV5 (transient receptor potential cation channel subfamily V member 5)
- TTPA (alpha tocopherol transfer protein)
- TTR (transthyretin)
- VDR (vitamin D receptor)

Gene list: abnormal fat-soluble vitamin level
any anomaly in the concentration of any of the organic substances found in food that are necessary in trace amounts for normal metabolic function and which require the presence of lipids for assimilation in the body (Mammalian Phenotype Ontology, MP_0005401)
Link: http://www.informatics.jax.org/searches/Phat.cgi?id=MP:0005401
